Organism: Homo sapiens
Source: Harmonizome dataset GO Biological Process Annotations 2025
Set type: biological process
Association: gene-biological process associations from curated gene annotations
Measurement: association by literature curation

Genes (546):
PPP3CC, SPRR1A, SPRR2E, MAML1, NUS1, HIPK3, COQ8B, MAP3K1, ST3GAL3, ERO1A, FUT9, CTDSP1, MTM1, LARGE1, MAPK4, COQ8A, MAGI1, COL3A1, CDK2, PLK2, PTPRE, CTDNEP1, PLOD2, KALRN, STK38L,
DUSP13B, DYRK1B, FBXO11, UBE2D2, CCNA2, FUT4, MAST2, HCK, DUSP29, MAP4K4, DYRK1A, PORCN, PARP1, GMFG, NUAK1, PPP2R3A, TLK2, DUSP12, MANBA, LATS1, DAPK3, PMM2, PRKAA2, JAK2, PTPN12,
LOX, DCLK1, PLPP6, CSNK2A3, BCR, IP6K3, ST8SIA3, KRT10, ALG3, TAOK3, MARK4, TMEM59, RHBDD1, SBF1, PPP1CB, F13A1, CDKL3, PRKCD, CAMK2D, ATG7, PDXP, PRKCQ, ATG4B, HIPK2, HIPK1,
TAOK1, ALG1, EIF2AK2, CTBP1, CSNK1D, PICK1, DAPP1, PPP2R2A, STRADA, MACROD1, EVPL, PTPRZ1, PPEF1, MAPKAPK2, WNK3, SERP1, CDK9, KRT2, UBE2F, MTMR3, CTDSP2, STK4, PADI4, STK17A, TBK1,
UBL5, CSNK2A2, WNK2, PLAT, APOA1, FUT7, B3GALT5, LATS2, VSIG2, PPP1R12A, CPE, DCAF1, MAP4K3, PRKCZ, RYK, PTPN9, ADAM10, UCHL3, VRK1, PTPRR, TRPM7, PRKAG1, CSTA, AURKB, PPEF2,
METAP2, PTPN6, PTPRB, USP6, LRRK2, PPM1M, LORICRIN, PRKDC, FKTN, MGAT4A, UBA3, AKT3, GLYCTK, MYLK3, FYN, PTPRU, CHST5, UGCG, UBE2D3, SGK1, MAN2B1, ST8SIA4, ST3GAL2, PTPN5, BRSK2,
LIPT1, B3GNT5, FN3K, PINK1, MAP3K12, PPP3CA, STK17B, EIF2AK3, CDK11B, ERG, MAP3K11, PPP1CA, RCE1, FBXW11, MTMR7, LIPE, SIK3, BTRC, UBL4A, DAPK1, MAPK8, GALNTL5, TRIOBP, TGM5, CAMK4,
IRAK3, CHST4, ATG10, FUT1, ADM2, B3GALNT2, PTPN14, MAP4K1, DUSP5, COPS8, PTPRT, SUMF1, CLK3, PTK6, PTPN1, PTPRS, ADPRH, ABCA7, ERN2, LIAT1, STK25, STT3B, SENP8, SRPK2, ALG1L2,
DSPP, ZAP70, CTDP1, IRAK2, AQP11, LOXL2, RNF7, DAD1, JAK1, TXK, CHEK2, NEK10, PDF, CAMK1, CLASP1, PRKD3, TSSK4, PKN3, CDC42BPB, SSH2, NEK1, YES1, PTEN, MINK1, ST6GALNAC1,
B4GALT5, PLK4, VRK2, DYRK2, C20orf173, FGR, STRADB, UBE2S, PRKACB, PKN1, DUSP9, PPP4R2, GOLGA2, QPCT, SEPHS1, PARP4, ATG4A, TYK2, PLK3, PPP4R1, P3H1, NHLRC1, ABL2, PPM1A, NEK7,
PRKG1, UBE2L6, MCRS1, GMFB, CDC42BPA, FGFR1, TSSK3, MARK1, STK24, SRPK1, ST3GAL1, ST8SIA6, IGFBP3, UBE2L3, USP25, B3GALT2, SETD3, CDK16, TTL, CDKL1, ST3GAL5, PRKCA, JMJD4, TAF1, SDHAF2,
RPS6KA4, CSK, NAA80, WNK1, TNIK, PHEX, FBXW2, CCL11, ERN1, BRSK1, SGK3, PI3, ALPK3, RABGGTB, DDOST, GNMT, PPP1CC, METAP1, TELO2, RBX1, TSSK2, MERTK, GAS6, THBS1, MAPK9,
CAMK2B, FN1, TNK1, RET, NTAQ1, LYN, NLK, ROCK2, CSNK1A1, MACROD2, CDC42BPG, ATG4C, ATE1, TGM2, AURKC, MEX3B, ST3GAL4, OGFOD1, AAK1, INSR, MAP3K8, PTPN13, FAM20C, PLK1, SNRK,
FUT2, PTPRM, MAP3K6, CREB1, STK10, PRKG2, B4GALT7, SLC35A1, MYLK, BAZ1B, LIMK2, PRKCH, OSTC, MKNK1, RABGGTA, PHKA2, PRKD2, FPGT-TNNI3K, PTPN7, ST8SIA2, NPC1, BTK, YWHAZ, FASTK, MAPK10,
TEC, LCMT1, FUT5, ST8SIA1, CSNK1G2, ROS1, FNIP2, DMPK, NEDD8, PRKCG, LIMK1, PDGFB, PPM1G, PIM2, CCNE1, RPS6KA1, ZNF367, OGA, NEK3, METAP1D, MAP3K20, IVL, HCST, HLCS, TESK2,
MATK, PTPRC, RPN2, TIMM50, OARD1, PTK2B, PDPK1, PHPT1, GGCX, PRKCE, FBXO2, CDC25B, FUT6, AURKA, PPP2CB, MARK3, TLK1, CCL2, PIM3, UBA52, DUSP28, PTPN18, ACVR1C, FLG, STK38,
DUSP2, FBXO22, CALCA, ANXA1, CSNK1E, PTPRN2, IKBKB, STT3A, ATG5, PTPN3, BMX, CDC34, MORC3, NEK2, ICMT, PIGH, JMJD7, CSNK1G3, SYK, LOC102724428, STK39, APOA2, TPST1, ILF3, DAPK2,
PPM1D, NTRK1, ARFGEF1, COG7, PRMT6, RARA, FER, TBCK, UBE2M, AKT1, POFUT3, PXK, ST3GAL6, SIRT6, MYOD1, UBE2I, STK11, CAMKK2, PRKCI, PHKG2, ST8SIA5, GCNT2, CILK1, PPP6C, RPS6KA5,
CTSG, COPS5, SPRR1B, NUAK2, MAPK6, PTPN4, ERBB2, MGAT4B, PPP3CB, WWP2, NEK4, EGLN3, NAGPA, TRIB2, NEK6, PKN2, CHRM3, RNASE3, AGA, RIPK3, MAPK3, AKT2, CTTNBP2NL, DUSP11, PTPN22,
WNK4, PRRT1, TGM1, WHR1, ATG4D, MTMR6, OXSR1, CLSTN1, MARK2, STK26, GSK3B, STK36, MAPK1, TPTE, LONP1, ATM, COG3, LMTK2, LTK, PTPRK, PTPN21, ULK1, ST6GALNAC2, HS3ST5, FBXL2,
TSSK6, FN3KRP, GMPPB, MAP3K21, MAP4K2, LCK, TRIB1, PPP2R3B, NIM1K, PPP5C, RUNX3, CDK11A, PIK3R4, CHEK1, COPS2, TP53RK, SIK2, MMP15, BRAF, DYRK3, MKNK2, PPP2CA, PRKAA1, MAP3K13, SSH1,
PTPRH, ALG2, BIRC6, ALOX12B, NEK11, TGM3, HASPIN, TSSK1B, PPM1B, MSRA, ABL1, CDK17, KRT1, CAMK2A, MAP3K9, MOK, LOXL1, EIF2AK4, RNASEL, PRKCB, UBA7

Gene set: protein modification process
The covalent alteration of one or more amino acids occurring in proteins, peptides and nascent polypeptides (co-translational, post-translational modifications). Includes the modification of charged tRNAs that are destined to occur in a protein (pre-translation modification). (Gene Ontology, GO_0036211)
Link: http://amigo.geneontology.org/amigo/term/GO:0036211
